LINC01578
Homo sapiens, Enrichr library lncHUB lncRNA Co-Expression

Set type: genes whose expression correlates most with the named gene across public RNA-seq samples
Resource: https://amp.pharm.mssm.edu/lnchub/

Genes (100):
SSBP2 C2orf92 CDKL3 CCDC66 FYN ZRANB2 ZSCAN30 SENP7 TAS2R4 ZSCAN18 CCNH RSRC2 ZNF493 EPM2AIP1 FAM228B CLK4 PRPF39 FRA10AC1 ZNF680 GABARAPL2 YPEL1 YAF2 EPC1 PTBP2 ZNF135
ZNF177 ID4 KPNA5 TIA1 ZNF671 HNRNPDL UPF3A ABI2 SCAI MIR9-1HG ZNF559-ZNF177 LRRC37B ZNF891 CLK1 GABPB1 COX20 DMTF1 ICA1L CHD2 GTF2IRD2B ZMAT1 HDGFL3 ZNF431 GTF2IRD2 ZNF84
CENATAC COA5 PHF10 MTHFD2L HDHD2 N4BP2L2 ORMDL1 ZNF471 ZFP14 RIC3 ZNF226 ZBED5 ZBED11 ING4 BRD3OS RNPC3 LUC7L RPAIN CIRBP RUFY3 RNF146 ASB3 ZFP2 RUFY2 ZNF559
GRAMD2B FAM219B BBIP1 ZNF606 KLHDC1 WDR73 GLCCI1 RBM5 ZNF708 CRBN GPBP1 LMO3 ZNF154 ZNF821 AKTIP ZDHHC17 TM2D3 PNISR LRP2BP ZNF10 BEX4 CARF CLHC1 SRSF5 CC2D2B
